Gene list: provirus
Species: Homo sapiens
Database: Harmonizome dataset GeneRIF Biological Term Annotations
Description: The name given to a viral genome after it has been integrated into the host genome; particularly applies to retroviruses and is a required part of the retroviral replication cycle. (Gene Ontology, GO_0019038)
Set type: biological term
Association: gene-biological term associations from literature-supported statements describing functions of genes
Measurement: association by literature curation

Genes (13):
IL10, IL6, APOBEC3G, NR3C1, CD59, ERVW-1, XRCC5, HDAC4, EHMT2, CD28, PAPSS1, TLR5, NKRF
